# retinal metabolic process

Organism: Gallus gallus
Source: Gene Ontology annotations
Aspect: biological process
Evidence codes: IBA biological aspect of ancestor; IDA direct assay; IEA electronic annotation; ISS sequence or structural similarity

The chemical reactions and pathways involving retinal, a compound that plays an important role in the visual process in most vertebrates. In the retina, retinal combines with opsins to form visual pigments. Retinal is one of the forms of vitamin A.

Genes annotated directly (3):
- RPE65 (RPE65, retinoid isomerohydrolase): involved in, IBA
- BCO1 (beta-carotene oxygenase 1): involved in, IDA (occurs in intestine) PMID:12468597; ISS; IBA; IEA
- BCO2 (beta-carotene oxygenase 2): involved in, IBA

Genes annotated directly: involved in, IEA (4):
CYP1B1 ABCA4 ALDH1A3 RDH10

Identifier: GO:0042574
Synonyms: retinal metabolism; retinaldehyde metabolic process; retinaldehyde metabolism
Parent terms: is a retinoid metabolic process; is a aldehyde metabolic process; is a olefinic compound metabolic process
